Organism: Drosophila melanogaster
Source: Gene Ontology annotations
Aspect: molecular function
Evidence codes: IDA direct assay; IEA electronic annotation; IMP mutant phenotype

Genes annotated directly (4):
- Sirt1 (Sirtuin 1): enables, IMP (has input Hnf4; part of insulin receptor signaling pathway) PMID:27058248; IDA (has input Su(H)) PMID:27623778; IDA PMID:36459649
- HDAC4: enables, IDA (has input foxo) PMID:21565616
- Sirt2 (Sirtuin 2): enables, IDA (has input chinmo; part of response to starvation; occurs in nucleus) PMID:34100717
- HDAC6: enables, IDA (has input Hsc70-4) PMID:28966044; IEA

Further genes annotated to more specific terms (6):
HDAC11, HDAC3, HDAC1, Sirt7, Sirt6, Sirt4

GO term: protein lysine deacetylase activity
Catalysis of the reaction: Removal of an acetyl group from a lysine residue in a protein.
Identifier: GO:0033558
Synonyms: protein deacetylase activity
Parent terms: is a deacetylase activity; is a catalytic activity, acting on a protein
Child terms with annotated genes: histone deacetylase activity (10)
